Disease: urofacial syndrome 2
Species: Homo sapiens
Database: GenCC gene-disease validity submissions
Identifier: MONDO:0014049

Genes (1):
- LRIG2 (leucine rich repeats and immunoglobulin like domains 2): moderate (autosomal recessive, Ambry Genetics); strong (autosomal recessive, Labcorp Genetics (formerly Invitae)) PMID:23313374 PMID:24023893; strong (autosomal recessive, G2P); strong (autosomal recessive, PanelApp Australia) PMID:23313374 PMID:27855655
